# autosomal recessive congenital ichthyosis 10

Organism: Xenopus laevis
Source: Alliance of Genome Resources disease annotations
Evidence codes: IEA electronic annotation

An autosomal recessive congenital ichthyosis characterized by generalized ichthyosis, moderade erythroderma, palmoplantar keratoderma and hypergranulosis that has material basis in homozygous mutation in the PNPLA1 gene on chromosome 6p21.

Associated genes (2):
- pnpla1.L (patatin like phospholipase domain containing 1 L homeolog): implicated via orthology, IEA based on PNPLA1 (Hsa)
- pnpla1.S (patatin like phospholipase domain containing 1 S homeolog): implicated via orthology, IEA based on PNPLA1 (Hsa)

Identifier: DOID:0060719
Synonyms: ARCI10; Ichthyosis, PNPLA1-related; PNPLA1-RELATED CONDITION
Parent terms: is a autosomal recessive congenital ichthyosis
